Curated Gene Ontology annotations of one organism
Evidence codes: ISS sequence or structural similarity

GTPase activity (molecular function, GO:0003924)
- L (RNA-directed RNA polymerase L): enables, ISS

negative stranded viral RNA replication (biological process, GO:0039689)
- L: involved in, ISS

negative stranded viral RNA transcription (biological process, GO:0039697)
- L: involved in, ISS

extracellular region (cellular component, GO:0005576)
- GP (Pre-small/secreted glycoprotein): located in, ISS

host cell plasma membrane (cellular component, GO:0020002)
- GP: located in, ISS

virion membrane (cellular component, GO:0055036)
- GP: located in, ISS

Organism: Sudan ebolavirus - Maleo (1979)
